Organism: Mus musculus
Source: miEAA, miRTarBase mature

microRNAs (1):
mmu-miR-194-5p

microRNA set: CHD1
